# positive regulation of protein kinase C activity

Organism: Homo sapiens
Source: miEAA, miRPathDB GO Biological process mature

microRNAs (2):
hsa-miR-21-5p hsa-miR-27a-3p
